Organism: Homo sapiens
Source: Enrichr library Rummagene kinases
Set type: gene sets mined from supplementary tables of open-access papers
Resource: https://rummagene.com/

Genes (36):
ACSL1, ACSS1, APOD, BBC3, CBS, CEBPG, CREBRF, CTSA, DLL1, DOP1B, ENPP5, FGF13, FTH1, GADD45G, GTPBP2, HEXA, HK2, IRF1, KIAA0513, LDHD, LHFPL2, MBOAT1, P3H1, PFKFB4, PKN1,
PLD1, PPARGC1B, PPM1E, SLC22A5, SLC38A6, SMIM29, STC2, TMOD2, UGGT2, VWDE, YARS1

Gene list: PMC10313451-NIHMS1821833-supplement-Supplementary Material.pdf-48-SIK1 SIK1
Study: PMC10313451
